# mRNA 3'-end processing

Organism: Dictyostelium discoideum
Source: Gene Ontology annotations
Aspect: biological process
Evidence codes: IBA biological aspect of ancestor; IEA electronic annotation; ISS sequence or structural similarity

Any process involved in forming the mature 3' end of an mRNA molecule.

Genes annotated directly (3):
- pabpn1 (polyadenylate-binding protein 2): involved in, ISS
- cpsf4 (CCCH-type zinc finger-containing protein): involved in, IBA
- DDB_G0269370 (NUDIX hydrolase family protein): involved in, IEA; ISS

Genes annotated directly: involved in, IEA (8):
- DDB_G0290989 (hypothetical protein)
- DDB_G0269460 (hypothetical protein)
- cstf3 (cleavage stimulation factor subunit 3)
- pcf11 (ENTH domain-containing protein)
- DDB_G0295793 (WD40 repeat-containing protein)
- DDB_G0268502 (hypothetical protein)
- cstf1 (WD40 repeat-containing protein)
- clp1 (pre-mRNA cleavage complex subunit)

Further genes annotated to more specific terms (7):
DDB_G0277383, slbp, cpsf2, cpsf3, DDB_G0289461, DDB_G0272871, DDB_G0291015

Identifier: GO:0031124
Synonyms: mRNA 3' end processing
Parent terms: is a mRNA processing; is a RNA 3'-end processing
Child terms with annotated genes: mRNA 3'-end processing by stem-loop binding and cleavage (5); mitochondrial mRNA 3'-end processing (1); mRNA alternative polyadenylation (1); co-transcriptional mRNA 3'-end processing, cleavage and polyadenylation pathway (3)
